Organism: Homo sapiens
Source: Enrichr library Virus-Host PPI P-HIPSTer 2020
Set type: human proteins that interact, or are predicted to interact, with a virus or viral protein
Resource: http://phipster.org/

Genes (215):
VARS1, KLHL13, KLHDC8B, TP53, BTBD8, STAM, BRCA1, SUMO2, R3HDM1, BTBD3, KLHL15, KLHL2, BTBD17, LZTR1, KLHL29, TRIM66, IGBP1, KLHL22, ANTXRL, BTBD6, BACH2, RCBTB1, ZBTB34, PRKAA1, ZBTB9,
STAT1, ZBTB16, KLHL5, NPNT, KLHL11, SANBR, ZBTB35, KBTBD11, KIR3DS1, ZBTB20, ZBTB11, BTBD1, ENC1, YLPM1, GAN, ZBTB8A, MKLN1, ZBTB6, KLHDC4, ESPN, ENAH, HCFC1, NPM1, ZBTB21, IVNS1ABP,
PALLD, GZF1, YWHAQ, KLHL24, BACH1, ITGA4, BTBD19, KLHL34, ZBTB24, SQSTM1, ZBTB14, UBD, LILRB1, KLHL14, DAAM1, ZBTB33, RAPH1, GRB2, ZBTB5, ARHGEF11, ARRB2, ZBTB7C, ZBTB40, YWHAG, KLHL32,
ABTB1, FBXO11, TARS1, BCL6, SLX4, RCBTB2, FASLG, DAAM2, DTX3, NACC1, KLHL8, CD8A, DEFA6, SRC, EZR, EP300, KLHL27, HSPA8, WASF1, ZBTB44, BTBD7, ZBTB22, KLHL10, KLHL9, AHCY,
ZBTB42, HSPA4, ATRN, HIC2, MYNN, KLHL40, PATZ1, ZBTB7A, YWHAE, KLHDC8A, UBC, KLHL33, CTRB1, KLHL23, ZBTB45, KLHL42, ADRB2, KLHL4, RHOBTB1, HCFC2, ZBTB8B, KLHL7, CTRB2, KLHL25, ZBTB48,
FMNL1, BTBD18, IBTK, KLHL21, CSNK2A1, KLHL3, MEX3C, KBTBD13, TRIM28, KCTD4, HOXB2, ZBTB38, PDE4D, ELAVL1, MDM2, KLHL26, CCIN, PFAS, KBTBD3, KLHL38, KBTBD12, ZBTB3, CDK2, PCLO, CBX1,
VCPIP1, MSN, STAT3, LILRB2, KLHL36, KBTBD6, HIC1, KEAP1, SRPK2, CTRL, HSPA5, YWHAH, ZBTB37, RABEPK, ZBTB26, HLA-DMA, KLHDC2, SFN, DIAPH1, LGALS3BP, ZBTB1, B2M, EGFR, KLHDC3, ZBTB25,
KLHL35, KLHL18, ZBTB17, YWHAB, ZBTB43, ZBTB49, BAG3, KBTBD8, KLHDC1, APP, SIRT1, KLHL20, MAP4, KBTBD2, KLHL31, KLHL12, KLHDC10, KLHL41, KLHL30, ESR1, KBTBD7, YWHAZ, FN1, KLHL17, ATM,
KLHL1, ZBTB18, VHL, SPOPL, VCAM1, RAD23B, FBXO42, ENO1, ARHGEF4, EVL, KLHL6, MEGF8, SPOP, ZBTB2, BTBD16

Gene list: Monkeypox virus kelch-like protein
